Organism: Homo sapiens
Source: Enrichr library Rummagene signatures
Set type: gene sets mined from supplementary tables of open-access papers
Resource: https://rummagene.com/

Labelled up (804):
TRPV1 SRSF7 NRARP ZBED6 ENTPD7 BCL2L14 MRPL57 PLAGL1 DPH3P1 EBF4 RAB13 LRP6 PDZD2 RPS16 CARMIL2 MNDA SAMD9L ABCA9 PPP1R15B NSUN7 IGSF9 KIRREL3 ITGA5 DALRD3 HEXD
OAF CASP5 RPL17 GUCY1A1 CXCL1 NCOA7 NUP58 TUT1 CHRDL1 CREM SRSF2 APOBEC3D POGLUT2 DHFR HLA-DRB5 CYB5B EDEM1 LOXL1 NEURL3 PAQR6 SLC9A7 IGFBP2 NFKBIZ SLC37A3 RPH3AL
CLDND2 KL TRAM1 USE1 ADGRF3 KATNBL1 BHLHE41 SH3RF1 XCR1 EID2B GLO1 ANKRD26 PIPOX STBD1 AKT3 IAH1 SERPINF2 NUDT5 SPIRE2 LRP4 PCED1A ENAM SDHC COX17 ETV3L
DUSP2 CBR3 SHANK3 MPP3 CALHM6 AMT RGS9 HMGA2 DHTKD1 APP APPL1 RGS17 TPD52 MEF2C BANP FSTL3 NCALD BEND4 CBLN3 CRISPLD1 MAP3K15 NYNRIN NECAB1 NT5E ATP11C
ZNF445 RUNX1 DUSP22 FUT2 RPS6KA3 PVR ENTR1 AXDND1 FMC1-LUC7L2 KIF6 RPP25L ADGRE2 EPAS1 MICOS10-NBL1 HLA-DQB1 ZBTB48 IDH3A CHMP1B AR RNASEH2B SLC12A8 ST7L SLC35G2 CASKIN2 COQ7
RAB7B FOLH1 TCAIM IL18 RIBC2 ZNF347 RASD1 SLC35H1 TTC24 ICAM5 RAB17 FAM186B SERPINB9 ABCC1 SPNS3 CLMP HLA-DQA1 CRLF1 ZBTB46 BLNK LSP1 SH3TC2 CFAP20 HADH MCL1
TRPS1 PLA2R1 MYO1B LRRC41 LRIF1 BTN2A2 RAG1 EOLA2 CEBPE DSE GNA12 APOBEC3G PFKP NRP2 HECW2 SLC39A14 UBE2E2 B3GNT5 NPDC1 ADM2 SRSF3 CSTF3 PSMA6 KIF9 PROC
RGS5 WBP2NL NR4A1 FOLH1B ALG10 HLA-DRB1 EPHB3 PLXND1 CYP2S1 ETFRF1 OSBPL1A SLC50A1 DYNC2I1 WDFY2 CCDC40 RASL11A MAFF HNRNPCL2 CA11 FAM174B ZFAT TMEM69 N4BP3 TM4SF1 SCRN1
PRXL2A SCAMP5 SEC61A2 IL1B ZNF780B TERT PPP1R13L SEPHS2 SEPTIN11 GCH1 SMG9 GRAMD1A RECQL5 ST3GAL1 HRH2 CERS6 LPO NPW ZNF512 BAALC RCN1 RBM12B GGT5 SMIM33 BET1
LRP5 BIVM TIFA DYNLT5 PRRG2 ME3 RUNX2 DCHS1 HLA-DRB4 ZNG1C SRC GIPR ARAP2 GALNT12 IRGM ACSF2 TAGLN2 TF TNFAIP8 PIM2 CASP4 FAAH TAFA2 SMAD6 HPS5
MITD1 CXCL3 SPAG1 GLS JAM2 EEF2KMT PTCH2 TINAGL1 RAB11A BMP1 NBL1 ACTN4 SCYL3 DNM1 STK33 ATF3 CHST11 PTPRM HSPA4L MPDZ FZD2 CD200 GPRC5C ZNF880 BCAR3
NAPSA SYNPO2 PRRG1 SRPX2 FMC1 ALCAM YARS2 SLC5A3 BACE1 FGGY TAS2R3 CCNYL2 CCDC200 KLHL23 SLC35G4 AADAT LDHAL6B CARD11 LIF DXO ENHO NDRG4 NHSL3 SORBS3 SPAG4
GNA15 SCN4A ASCC1 TRAPPC5 C1RL PPP3CC PPIL6 SLC5A5 NIT1 CBY1 RBM14-RBM4 FOSB RASA4B CYFIP2 DSG2 NFKBIL1 CCDC18 ZSCAN30 DOCK1 SEC61B GEM KRIT1 GLI3 FAM171A1 SVIL
RASL10A CRADD SLC35G3 TMEM223 ZNG1F PLPP5 CALCRL JUND AIMP1 RBKS RAD51D FAM131B GTPBP10 PITPNB SOCS2 SH3YL1 MANF SDCBP2 RFTN1 GRAP PHGDH PLP1 CYP46A1 FAM171B MYOZ3
RPS13 MDGA1 SLC29A2 SSBP2 DUSP14 CD80 PURB P2RY6 HNRNPCL1 ELMO1 PPAN KLF6 CDHR2 STK3 ETHE1 GAL3ST2 CASTOR1 DNAI7 ALG10B KMO UCN2 ITGB8 P2RY14 JPH1 COX6B2
SPARC DSCAML1 CD74 NPR2 PALD1 SCN9A CAPNS2 SCUBE3 PTGIR SRP54 IER2 UTP6 UNC5B ENAH APOLD1 GPR174 PXT1 NDRG2 NSRP1 EVPL HDGFL2 CEP43 IL12A ERO1B RTKN
KRCC1 RDH13 LRRC36 NUDT7 DNAJA1 TMEM106A GPR161 ANXA2R IRF7 NR4A3 JCAD TFPI IRAK2 LRRK1 TTC4 RAB26 TBC1D10A SPACA9 LAYN SNAI1 PATL2 ITPR1 ASB2 BBS10 TFB1M
SLC35A2 CCDC194 TERF2 GPR157 RSBN1L INTS13 ADAM12 CCNYL1 PLCXD1 POSTN TXN JCHAIN MPP2 HLA-DRB3 HEMK1 FAM86B1 FOXF1 MAP1A DNAJC1 LPAR1 ERLN ARMC2 HS3ST3B1 IDS CXCL2
IL6 GHR ZNG1E SV2A PPP1R10 TCEAL5 TRIM72 ZNF665 FOXP1 AGAP3 RAB4B TSPAN31 SSPN DNAH12 CEP112 KSR1 PRODH INVS RIPK2 FAM124A PLEKHG5 BMF HEXIM2 SLC8A3 SEMA3A
ZCCHC14 TRAF1 ALG13 N4BP2L1 SLC12A7 TRPT1 MAP7D3 PRCD ZNF397 PLA2G6 MROH7 DPH3 CD33 MTIF3 EFNA1 MREG ABHD17C GRID2IP TCEAL3 PRR5L FCER1A VSTM4 SMAD1 LDHAL6A SATB1
N4BP2L2 TTC23 LPIN1 WDFY4 SPATC1 XBP1 PAPLN ZNF780A MED31 EMSY SLC26A7 CATSPER2 CDKN1C EDARADD CTSC MECOM BSPRY SUPT3H DERL3 CPNE2 RNF145 TIMMDC1 CIB2 HLA-DQB2 DTWD1
THBD LMO2 ADGRE5 ARMCX2 COLGALT2 HNRNPCL4 HLA-DMB MYO1E F2RL1 PTGS2 GRAPL CFAP92 SLC35G6 SPATS2L RPL36A HSPB1 CALN1 LTO1 PLSCR1 PPA1 ZBED5 JUN PRTN3 ERCC1 PYHIN1
BRSK1 GALNT4 EREG DNAJB5 MESD HLA-DMA SSC5D SNRPN TAGAP APOBEC3F ALDH1A3 ANKRD24 ADGRL1 MTHFD1L PODXL SCN3B RPP25 OBSL1 TEX30 POC1B-GALNT4 FLNC NRIP1 CABLES1 ADAM28 DAB2
GRIP1 GSTM5 L3HYPDH GSTM1 ATG9B BTN2A3P RNF223 BEND6 CRIP2 ETFBKMT HLA-DRA SLC22A12 ITM2C DENND6B JRKL LLGL2 NRP1 RHPN1 NFKBID GPRC5B FIZ1 ZBTB25 RHCG TNFSF4 WDR74
L3MBTL4 C1QTNF1 MRPL15 SRPX GABRR2 HSD11B1 PDE6G SIGLEC6 CRACDL NOTCH3 MMP11 ZNG1A DHFR2 RASA4 CCDC148 SMPD3 SLC35G5 STARD10 TPM2 PINLYP ATG101 ERCC6L2 MAPK11 CIITA NANOS3
ANKS6 EOLA1 MTMR1 SLC2A5 GUCY2D CHIT1 ORAI1 JAG1 NRXN2 ZDHHC13 LYSMD1 TMEM107 ROBO3 KCND1 CD109 HNRNPC ARL5B OTOA WNT9A NIPAL4 BFSP1 HEATR5B GPX3 SCAPER EHF
ROMO1 ANTXR2 APOBEC3H PROCR BLMH RRBP1 CFAP157 CCDC183 SLC16A2 CCND1 AMN1 CLIC4 TRA2B HUWE1 CD82 RAB9B ZFHX2 ZC3H12C KTN1 METTL23 ANKRD28 LIMCH1 VIM FAM86B2 ACOT11
ABCA6 FBXO48 RPAP2 GMPPB TTC34 ZAR1L CLEC10A URAD PLSCR4 GJC2 UPF3B HLA-DQA2 NBDY TXNRD3 PPAN-P2RY11 MAT2A PNN PRMT2 BCL7A MYO18A CISH STAT4 ABTB2 CIBAR1 PRDM8
COL24A1 FAM124B CKB ZNG1B KANK1 DAPK1 PTGR2 LRTM3 AHNAK2 OXTR PTP4A3 EEF1AKMT3 BTN2A1 FILIP1 ELANE METTL3 PLCB1 RASAL3 ACKR3 EEF1AKMT1 DUSP5 ARL14EP TTC28 DPP4 FUT2BP
LRRFIP2 DLGAP3 GAS6 SHANK1 ZSWIM3 CHMP5 CRIM1 APOBEC3B PDE7A NTRK1 KCNK16 ZNF160 ASTL CYB561 MPZ CP RIGI MRC1 TOB2 CPED1 CCNYL3 S100Z C2CD2 LSMEM1 CNKSR3
COBLL1 STON2 NOL3 WRAP53 CLU UQCC2 VSIG10 AMZ1 RBM14 LRCH3 TCTN3 FASTKD4 GTF2IRD1 SLC16A13 METTL21A ATP1B1 LETM2 LPXN PDGFRB IGFBP6 S100A1 NR3C1 IQCJ-SCHIP1 EMILIN1 BRME1
TMEM205 KCTD3 GPR63 TRDMT1 WHRN EXOC2 DZIP1L HSPA8 ARHGAP25 LIN37 PIK3R3 PHYKPL PEF1 PGM5 HOPX NSUN6 ANKRD42 TGFBR1 SNURF AZIN2 CLEC3B HIP1 ADGRL3 PMP22 INTS6
HOMER2 NOPCHAP1 NUDCD1 EMP1

Gene set: PMC9613467-41375 2022 1696 MOESM2 ESM.xlsx-up-logFC
Study: PMC9613467
